Compound: PD231443
Species: Homo sapiens
Database: Probes & Drugs

Targets (9):
- CRHR2 (corticotropin releasing hormone receptor 2): biochemical pActivity 5.37
- CRHBP (corticotropin releasing hormone binding protein): biochemical pActivity 5.37
- PKM (pyruvate kinase M1/2): biochemical pActivity 4.5
- FTL (ferritin light chain): biochemical pActivity 4.45
- SMN1 (survival of motor neuron 1, telomeric): biochemical pActivity 4.9
- ALDH1A1 (aldehyde dehydrogenase 1 family member A1): biochemical pActivity 4.4
- AMPC: biochemical pActivity 4.3
- RORC (RAR related orphan receptor C): biochemical pActivity 4.72
- GAA (alpha glucosidase): biochemical pActivity 6.15
